# miRNA processing

Organism: Bos taurus
Source: Gene Ontology annotations
Aspect: biological process
Evidence codes: IBA biological aspect of ancestor; IEA electronic annotation; ISS sequence or structural similarity

A process leading to the generation of a functional miRNA. Includes the cleavage of stem-loop RNA precursors into microRNAs (miRNAs). miRNAs are a class of small RNAs that primarily silence genes by blocking the translation of mRNA transcripts into protein, or by increasing the degradation of non-protein-coding RNA transcripts.

Genes annotated directly (3):
- PUM1 (pumilio RNA binding family member 1): involved in, IBA; IEA
- SPOUT1 (SPOUT domain containing methyltransferase 1): involved in, IBA; IEA
- TRIM71 (tripartite motif containing 71): involved in, ISS

Genes annotated directly: involved in, IEA (8):
- TARBP2 (TARBP2 subunit of RISC loading complex)
- ZC3H7B (zinc finger CCCH-type containing 7B)
- AGO2 (argonaute RISC catalytic component 2)
- DROSHA (drosha ribonuclease III)
- SNIP1 (Smad nuclear interacting protein 1)
- PUM2 (pumilio RNA binding family member 2)
- AGO3 (argonaute RISC catalytic component 3)
- ZC3H7A (zinc finger CCCH-type containing 7A)

Further genes annotated to more specific terms (12):
- TUT4 (terminal uridylyl transferase 4)
- DICER1 (dicer 1, ribonuclease III)
- LOC132343974 (protein lin-28 homolog A-like)
- AGO1 (argonaute RISC component 1)
- SRRT (serrate, RNA effector molecule)
- HNRNPA2B1 (heterogeneous nuclear ribonucleoprotein A2/B1)
- METTL3 (methyltransferase 3, N6-adenosine-methyltransferase complex catalytic subunit)
- LIN28B (lin-28 homolog B)
- DDX5 (DEAD-box helicase 5)
- LIN28A (lin-28 RNA binding posttranscriptional regulator A)
- DGCR8 (DGCR8 microprocessor complex subunit)
- PUS10 (pseudouridine synthase 10)

Identifier: GO:0035196
Synonyms: gene silencing by miRNA, production of miRNAs; microRNA biogenesis; microRNA processing; microRNA-mediated gene silencing, production of microRNAs; miRNA maturation; miRNA-mediated gene silencing, production of miRNAs
Parent terms: is a regulatory ncRNA processing
Child terms with annotated genes: primary miRNA processing (7); pre-miRNA processing (10)
